Absent Allantois MP:0003087
Mus musculus, Enrichr library MGI Mammalian Phenotype Level 4 2024

Set type: genes associated with a phenotype
Resource: http://www.informatics.jax.org/

Genes (24):
- Nodal (nodal growth differentiation factor)
- Ldb1 (LIM domain binding 1)
- Smad2 (SMAD family member 2)
- Nhlrc2 (NHL repeat containing 2)
- Cubn (cubilin)
- T (brachyury, T-box transcription factor T)
- Acvr1 (activin A receptor, type 1)
- Bmp8b (bone morphogenetic protein 8b)
- Taf13 (TATA-box binding protein associated factor 13)
- Dab2 (disabled 2, mitogen-responsive phosphoprotein)
- Afdn (afadin, adherens junction formation factor)
- Tfap2c (transcription factor AP-2, gamma)
- Elof1 (ELF1 homolog, elongation factor 1)
- Hnf4a (hepatic nuclear factor 4, alpha)
- Rbm14 (RNA binding motif protein 14)
- THUMPD3-AS1
- Gnpnat1 (glucosamine-phosphate N-acetyltransferase 1)
- Wnt3 (WNT family member 3)
- Bmp4 (bone morphogenetic protein 4)
- Ctnnb1 (catenin beta 1)
- Lin9 (lin-9 DREAM MuvB core complex component)
- Prkci (protein kinase C, iota)
- Slc31a1 (solute carrier family 31, member 1)
- Ctdnep1 (CTD nuclear envelope phosphatase 1)
